Disease: Mandibular Hypoplasia, Deafness, Progeroid Features, and Lipodystrophy Syndrome
Species: Homo sapiens
Database: Rat Genome Database disease ontology annotations
Identifier: DOID:9003949
Synonyms: MANDIBULAR HYPOPLASIA-DEAFNESS-PROGEROID SYNDROME; MDPL
Parent terms: is a syndrome; is a progeria; is a lipodystrophy; is a Jaw Abnormalities; is a Deafness
Evidence codes: IAGP association of genotype and phenotype

Genes annotated directly (1):
- POLD1 (DNA polymerase delta 1, catalytic subunit): IAGP from OMIM; IAGP from ClinVar PMID:17576681; IAGP from ClinVar PMID:19282447; 6 more
